Organism: Homo sapiens
Source: Harmonizome dataset CTD Gene-Chemical Interactions
Set type: chemical
Association: gene-chemical associations by manual literature curation
Measurement: association by literature curation

Genes (15):
- AKT1 (AKT serine/threonine kinase 1)
- ALK (ALK receptor tyrosine kinase)
- EGF (epidermal growth factor)
- EGFR (epidermal growth factor receptor)
- ERBB2 (erb-b2 receptor tyrosine kinase 2)
- ERBB3 (erb-b2 receptor tyrosine kinase 3)
- GAB1 (GRB2 associated binding protein 1)
- HBEGF (heparin binding EGF like growth factor)
- HGF (hepatocyte growth factor)
- MAPK1 (mitogen-activated protein kinase 1)
- MAPK3 (mitogen-activated protein kinase 3)
- MET (MET proto-oncogene, receptor tyrosine kinase)
- MYCN (MYCN proto-oncogene, bHLH transcription factor)
- STAT3 (signal transducer and activator of transcription 3)
- TGFA (transforming growth factor alpha)

Gene list: NVP-TAE684
Link: http://ctdbase.org/detail.go?type=chem&acc=C516714
